Organism: Homo sapiens
Source: miEAA, miRTarBase mature

microRNAs (40):
hsa-miR-130a-5p, hsa-miR-1470, hsa-miR-214-5p, hsa-miR-23a-3p, hsa-miR-23b-3p, hsa-miR-23c, hsa-miR-3183, hsa-miR-3612, hsa-miR-3664-5p, hsa-miR-3926, hsa-miR-4279, hsa-miR-4443, hsa-miR-4667-3p, hsa-miR-4684-5p, hsa-miR-4695-5p, hsa-miR-4714-5p, hsa-miR-4723-3p, hsa-miR-4768-5p, hsa-miR-483-3p, hsa-miR-514a-5p, hsa-miR-516b-5p, hsa-miR-518c-5p, hsa-miR-5193, hsa-miR-548c-3p, hsa-miR-5589-3p,
hsa-miR-5690, hsa-miR-650, hsa-miR-6514-3p, hsa-miR-660-3p, hsa-miR-665, hsa-miR-6736-3p, hsa-miR-6769b-3p, hsa-miR-6811-3p, hsa-miR-6817-3p, hsa-miR-6833-3p, hsa-miR-6845-3p, hsa-miR-6873-3p, hsa-miR-7110-3p, hsa-miR-7111-3p, hsa-miR-7977

microRNA set: TBL2
